Compounds and their targets, Probes & Drugs
Organism: Homo sapiens
Each line gives the genes, then the name.

EGFR (covalent; biochemical pActivity 8.48); BTK (cellular pActivity 8.62) -> PD168183
EGFR (covalent; biochemical pActivity 8.48; cellular pActivity 7.16) -> PD224835
EGFR (covalent; biochemical pActivity 8.4; cellular pActivity 6.57) -> PD138558
EGFR (covalent; biochemical pActivity 8.52) -> PD136885
EGFR (covalent; biochemical pActivity 8.52) -> PD137103
EGFR (covalent; biochemical pActivity 8.52) -> PD137104
EGFR (covalent; biochemical pActivity 8.52); MKK7 (covalent; biochemical pActivity 7.72); MAP2K7 (inhibitor; covalent) -> PD137642
EGFR (covalent; biochemical pActivity 8.52; cellular pActivity 6.72) -> PD138595
EGFR (covalent; biochemical pActivity 8.52; cellular pActivity 6.78) -> PD138564
EGFR (covalent; biochemical pActivity 8.53; cellular pActivity 7.85); ERBB2 (cellular pActivity 7.62) -> PD135721
EGFR (covalent; biochemical pActivity 8.54); HDAC2 (biochemical pActivity 7.02); ERBB2 (biochemical pActivity 8.43) -> PD168238
EGFR (covalent; biochemical pActivity 8.54; cellular pActivity 8.33); ERBB2 (covalent; biochemical pActivity 8.09; cellular pActivity 8.09) -> PD135030
EGFR (covalent; biochemical pActivity 8.55) -> PD136528
EGFR (covalent; biochemical pActivity 8.55); ERBB2 (covalent; biochemical pActivity 6.88) -> PD168199
EGFR (covalent; biochemical pActivity 8.55; cellular pActivity 7.85); ERBB2 (cellular pActivity 8.09) -> PD135722
EGFR (covalent; biochemical pActivity 8.56) -> PD136535
EGFR (covalent; biochemical pActivity 8.57) -> PD136838
EGFR (covalent; biochemical pActivity 8.57); BTK (cellular pActivity 8.27) -> PD168193
EGFR (covalent; biochemical pActivity 8.57; cellular pActivity 8.06); ERBB2 (cellular pActivity 8.3) -> PD135718
EGFR (covalent; biochemical pActivity 8.59); FLT3 (biochemical pActivity 5.9); BLK (biochemical pActivity 6.33) -> PD136656
EGFR (covalent; biochemical pActivity 8.59); HDAC2 (biochemical pActivity 6.56); ERBB2 (biochemical pActivity 8.42) -> PD168239
EGFR (covalent; biochemical pActivity 8.6) -> PD136529
EGFR (covalent; biochemical pActivity 8.62) -> PD136835
EGFR (covalent; biochemical pActivity 8.64; cellular pActivity 8.52) -> PD135344
EGFR (covalent; biochemical pActivity 8.66) -> PD136530
EGFR (covalent; biochemical pActivity 8.68) -> PD136848
EGFR (covalent; biochemical pActivity 8.68) -> PD136866
EGFR (covalent; biochemical pActivity 8.68) -> PD224737
EGFR (covalent; biochemical pActivity 8.6; cellular pActivity 8.25) -> PD135310
EGFR (covalent; biochemical pActivity 8.7) -> PD137094
EGFR (covalent; biochemical pActivity 8.71) -> PD136735
EGFR (covalent; biochemical pActivity 8.72; cellular pActivity 8.64) -> PD135296
EGFR (covalent; biochemical pActivity 8.74) -> PD136918
EGFR (covalent; biochemical pActivity 8.75; cellular pActivity 8.47); ERBB2 (cellular pActivity 8.41) -> PD135308
EGFR (covalent; biochemical pActivity 8.77) -> PD135342
EGFR (covalent; biochemical pActivity 8.78) -> PD136536
EGFR (covalent; biochemical pActivity 8.78; cellular pActivity 7.54) -> PD224833
EGFR (covalent; biochemical pActivity 8.7; cellular pActivity 8.0) -> PD135305
EGFR (covalent; biochemical pActivity 8.7; cellular pActivity 8.08); ERBB2 (cellular pActivity 8.06) -> PD135307
EGFR (covalent; biochemical pActivity 8.7; cellular pActivity 8.11) -> PD135426
